Organism: Mus musculus
Source: RegNetwork

Targets (13):
- Nos2 (nitric oxide synthase 2, inducible)
- Il1b (interleukin 1 beta)
- Il12a (interleukin 12a)
- Pdyn (prodynorphin)
- Il6 (interleukin 6)
- Cdk4 (cyclin dependent kinase 4)
- LOC640611
- Tnf (tumor necrosis factor)
- Il12b (interleukin 12b)
- Il23a (interleukin 23, alpha subunit p19)
- Il1a (interleukin 1 alpha)
- Il18 (interleukin 18)
- Ccnd1 (cyclin D1)

Regulator: Mapk1 (mitogen-activated protein kinase 1)
